# glycoside metabolic process (GO:0016137)

Organism: Rattus norvegicus
Source: miEAA, GO Annotations indirect mature

microRNAs (1):
rno-let-7d-5p
